# absent limbs

Organism: Mus musculus (genes given as human orthologs)
Source: Harmonizome dataset MPO Gene-Phenotype Associations
Set type: phenotype
Association: gene-phenotype associations from phenotyping studies of knockout mice
Measurement: association by various assays depending on phenotype

absence of the projecting paired appendages of an animal trunk, used in particular for movement and grasping; usually denotes the arm and/or legs in mammalian species (Mammalian Phenotype Ontology, MP_0000549)

Genes (9):
SHH WNT3A GRIP1 RBL2 FGF10 FGFR2 TP63 WNT3 PTPN6

Link: http://www.informatics.jax.org/searches/Phat.cgi?id=MP:0000549
